Organism: Homo sapiens
Source: miEAA, miRTarBase mature

microRNAs (38):
hsa-miR-655-5p hsa-miR-6791-3p hsa-miR-8077 hsa-miR-4252 hsa-miR-383-3p hsa-miR-338-3p hsa-miR-4663 hsa-miR-4255 hsa-miR-665 hsa-miR-4728-5p hsa-miR-302f hsa-miR-142-3p hsa-miR-3671 hsa-miR-105-5p hsa-miR-6829-3p hsa-miR-6884-3p hsa-miR-6771-3p hsa-miR-122b-5p hsa-miR-7853-5p hsa-miR-513b-5p hsa-miR-4779 hsa-miR-7161-3p hsa-miR-628-5p hsa-miR-330-3p hsa-miR-3065-3p
hsa-miR-6731-5p hsa-miR-7160-5p hsa-miR-6807-5p hsa-miR-3617-3p hsa-miR-500b-3p hsa-miR-3175 hsa-miR-7109-3p hsa-miR-205-5p hsa-miR-607 hsa-miR-124-5p hsa-miR-8085 hsa-miR-4719 hsa-miR-7156-3p

microRNA set: VPS52
